# glycogen catabolic process

Organism: Pseudomonas aeruginosa PAO1
Source: Gene Ontology annotations
Aspect: biological process
Evidence codes: IBA biological aspect of ancestor; IEA electronic annotation

The chemical reactions and pathways resulting in the breakdown of glycogen, a polydisperse, highly branched glucan composed of chains of D-glucose residues.

Genes annotated directly (2):
- PA2160 (glycosyl hydrolase): involved in, IEA; IBA
- glgP (glycogen phosphorylase): involved in, IBA; IEA

Identifier: GO:0005980
Synonyms: glycogen breakdown; glycogen catabolism; glycogen degradation; glycogenolysis
Parent terms: is a glycogen metabolic process; is a glucan catabolic process
